Organism: Mus musculus
Source: NCI-Nature Pathway Interaction Database, Enrichment Map gene sets
Note: members projected from human orthologs

Genes (40):
Myc, Mlst8, Smad4, Gsk3b, Ezr, Stradb, Sik3, Ywhae, Strada, Smarcd3, Ywhab, Etv4, Mark4, Sik1, Psen2, Stk11ip, Stk11, Akt1s1, Stk26, Brsk1, Brsk2, Prkaca, Trp53, Crtc2, Creb1,
Hsp90aa1, Tsc2, Mtor, Ywhag, Ywhaz, Ctsd, Sfn, Rptor, Esr1, Tsc1, Sik2, Ywhah, Mark2, Cab39, Cdc37

Pathway: LKB1 signaling events
